# SANGUINARINE SULFATE

Organism: Homo sapiens
Source: DGIdb

Targets (13):
- FEN1 (flap structure-specific endonuclease 1): DTC
- KAT2A (lysine acetyltransferase 2A): DTC
- RGS12 (regulator of G protein signaling 12): DTC
- SMAD3 (SMAD family member 3): DTC
- TP53 (tumor protein p53): DTC
- ALOX15 (arachidonate 15-lipoxygenase): DTC
- KDM4A (lysine demethylase 4A): DTC
- MAPK1 (mitogen-activated protein kinase 1): DTC
- HSD17B10 (hydroxysteroid 17-beta dehydrogenase 10): DTC
- MAPT (microtubule associated protein tau): DTC
- ALOX15B (arachidonate 15-lipoxygenase type B): DTC
- CYP3A4 (cytochrome P450 family 3 subfamily A member 4): DTC
- VDR (vitamin D receptor): DTC
